Transcription factor: TEF (TEF transcription factor, PAR bZIP family member)
Species: Homo sapiens
Database: ChEA3, Enrichr query co-occurrence library
Content: the 300 genes that most often appear with the factor in gene lists submitted for enrichment analysis

Co-occurring genes (298):
GC, NR1D2, EGR1, PER3, NR1D1, BHLHE40, PGAP3, CTDSP2, DDIT4, ITM2C, PER2, KLF9, TXNIP, PRNP, FOS, DUSP12, EPAS1, NCOA3, HOOK2, USP2, CDKN1A, PTP4A3, BTG2, DLEC1, TSC22D3,
NR4A1, PXDN, JUN, SGK1, PDPK1, DUSP6, CRY2, EPHX1, FKBP5, LRIG1, JUNB, TIMP3, MKNK2, ZFP36L1, GLUL, CBX7, FMO4, TINAGL1, KLF6, PLPP3, DDR2, RHOB, NDRG1, NFIX, DPYSL2,
FASN, ZBTB16, PLPPR3, HHAT, THRA, TNS1, PIM3, HOOK1, CAMK2N1, CCND1, MRTFA, BCL6, DHRS3, BMAL1, DNPEP, ID2, NDRG2, IVNS1ABP, KLF4, COLEC11, CELSR1, SELENOP, CIRBP, CITED2, PIK3R1,
GSN, AURKB, VEGFA, FOSL2, AHNAK, IGFBP5, APOE, IRS2, FADS1, CKB, TOB1, SOCS3, MLF2, ABCA1, SMARCA2, ID3, MGLL, ID1, ERRFI1, PDK4, CEBPB, COL1A1, LGALS1, ANK1, TRAF3,
FBXO32, INSIG1, GABARAPL1, LPIN1, FOXO3, TSC22D1, CCN2, PKN1, ZFP36, KLF15, CCND2, SREBF1, GAS6, ARRDC3, CACNA1A, RORA, LPL, PCDHB16, FANCA, PIGU, SMAD3, ATP1B1, PIK3IP1, GADD45B, PLEC,
HERPUD1, SPARC, PMEPA1, TIMP2, SERPINB8, MXI1, NR3C1, TGFBR3, HMOX1, MAFB, SULF2, SDC4, NFIB, ATF3, PFKFB3, ARID5B, IRF1, ITPR1, TFRC, SERPINE2, SORT1, SOCS2, PHLDA1, ENC1, NAPSA,
BTG1, SLC2A1, CLU, CEBPD, PXMP2, FOXO1, HSPB1, SLC6A6, CEBPA, ZFP36L2, CCN1, CD9, LTBP4, GDF15, IGFBP4, WEE1, GADD45G, COQ8A, SOX4, NFIL3, BNIP3, KLF10, RGS2, GADD45A, ANGPTL4,
PPP1R3C, CSTB, MEF2C, JUND, FN1, NPPC, HECA, NREP, PRKCSH, CHEK2, RXRA, POLR1G, TNS2, MTCH1, KLF13, MAF, C1D, MXD4, H1-2, NR4A2, NFIC, SMIM29, VIM, CHD6, MFGE8,
AKAP12, GSTM1, GATD3, SLC7A5, KLF2, EGR2, SQSTM1, PLK2, IFITM3, SLC25A25, BHLHE41, GAS7, DGAT2, TSPAN4, TPM1, SGK3, NPAS2, YPEL2, SMAD7, ACSL1, POLR2D, FLNB, NFKBIA, THBS1, IER3,
ETV5, NRP1, FOSB, HSPA8, LITAF, NCOR2, NGEF, LDLR, IGFBP3, PPARA, SYNGR1, TOB2, PTPRS, LGALS3BP, ACTB, MAFF, PDXK, VSIG2, NFIA, PINK1, CXXC5, CCNG2, TACC2, HMGCS1, S100A6,
CIART, BAIAP2, ATP1A1, GNPDA1, LIFR, CXCL10, LY6E, ZBTB20, NEDD4L, CSRP1, NOCT, ZFHX3, LGALS3, ALDH1A1, IGFBP2, RAP1GAP, TSPAN7, SOAT2, H1-0, C3, SORL1, MTSS1, TCF7L2, SYNPO, MT2A,
ALDOC, EPHX2, ETS2, SESN1, TGFBI, FABP5P1, CA2, XBP1P1, LRP4, PDE4B, ZMIZ1, ENPP2, DAB2IP, TRIM2, HSPH1, MGP, SLC2A3, CNTN1, MYC, SLC7A2, RARA, CXCL12, PGF
